Gene set: PMC6488738-mmc6.xlsx-TCF12-Target Gene TCF12
Species: Homo sapiens
Database: Enrichr library Rummagene transcription factors
Study: PMC6488738
Set type: gene sets mined from supplementary tables of open-access papers
Resource: https://rummagene.com/

Genes (47):
ADRA2B, AHCY, ALDH1A1, ANLN, AVPR1A, BTBD3, CDC14A, CHODL, COL25A1, CREB3L1, DDC, DUSP4, ECEL1, EIF4B, FGD3, FNDC5, GATM, GJB1, GPC3, GPR37, HBEGF, HRK, IGFBP5, ITGB4, NPBWR1,
NR1D1, NR4A1, NR4A3, PBX3, PER2, PLCH2, PROK2, RFTN1, RGS16, SCG2, SERPINE1, SLC12A7, SLC6A8, SOCS2, SOX2, SPRED2, SSTR2, SYT17, TCF12, TH, TOX3, TRHDE
